Organism: Mus musculus
Source: CellMarker 2.0
Tissue: Taste bud
Condition: normal

Marker genes (2):
- PLC beta2: experiment (PMID 29525940)
- Gustducin: experiment (PMID 29525940)

Cell type: Type II taste bud cell, Taste bud
Cell Ontology: CL:0002285
Papers: Mash1-expressing cells could differentiate to type III cells in adult mouse taste buds. Anatomical science international 2018 (PMID 29525940)
